Organism: Mus musculus (genes given as human orthologs)
Source: Harmonizome
observed phenotypes of transgenic mice collected from mouse phenotyping studies

AHR, CEBPD, SLC22A12, SLC2A9, UMOD, UOX (increased urine uric acid level)
SLC1A2, TRIB2 (hippocampus pyramidal cell degeneration; a retrogressive impairment or destruction of a multipolar projection neuron in the hippocampus pyramidal cell layer (Mammalian Phenotype Ontology, MP_0010014))
ARX, HTT, LHX5 (absent hippocampal fimbria; absence of the flattened band of efferent fibers arising from the subiculum and medial border of the hippocampus, which eventually thickens to form the fornix and fibers of the hippocampal commissure (Mammalian Phenotype Ontology, MP_0009324))
BRD7, GIT2 (thick hippocampus stratum radiatum)
ACE, AGT, AGTR1, TGFB1 (decreased circulating angiotensinogen level; less than normal concentration of the serum globulin formed by the liver that is cleaved by renin to form angiotensin I (Mammalian Phenotype Ontology, MP_0006376))
FGF9, ZBTB16 (increased diameter of fibula)
PLXND1 (atrium cysts; abnormal membranous sacs in any portion of the paired upper chambers of the heart (Mammalian Phenotype Ontology, MP_0011681))
ST14 (enlarged corneocyte envelope; increased size of the electron-dense layer of highly transglutaminase cross-linked protein that is deposited on the inner surface of the plasma membrane of corneocytes in the outermost layers of the epidermis (Mammalian Phenotype Ontology, MP_0009595))
CERS6, DCR, OCA2 (nervous; increased, skittish, behavior induced by stimulation such as handling, touching or noise (Mammalian Phenotype Ontology, MP_0008912))
FAS, MUC5AC, NFKBIZ, NRTN, PLG, PPP1R13L (abnormal conjunctival epithelium morphology; any structural anomaly of the conjunctival layer of epithelial cells covering inner surface of the eyelid and the front of the eyeball except over the cornea (Mammalian Phenotype Ontology, MP_0004481))
ACE2, AGT, NR3C1, TGFB1, VDR (increased circulating angiotensinogen level; greater than normal concentration of the serum globulin formed by the liver that is cleaved by renin to form angiotensin I (Mammalian Phenotype Ontology, MP_0006375))
LEPR (abnormal functional residual capacity; anomaly in the volume of air remaining in the lungs at the end of a normal expiration (Mammalian Phenotype Ontology, MP_0002306))
ADM, PAM (abnormal umbilical vein morphology; any structural anomaly of the vein that returns oxygenated blood from the placenta to the fetus through the umbilical cord (Mammalian Phenotype Ontology, MP_0010667))
CACNA1E, CACNA2D1 (abnormal channel response threshold; any change in the value at which a stimulus first elicits a recordable response recorded from ion channels (Mammalian Phenotype Ontology, MP_0003485))
GCK, GCKR (abnormal glucokinase activity; anomaly in the ability to catalyze the reaction: ATP + D-glucose = ADP + D-glucose-6-phosphate (Mammalian Phenotype Ontology, MP_0011604))
SPTAN1 (abnormal axon initial segment morphology; any structural anomaly of the short unmyelinated axon segment adjacent to the cell soma where voltage gated channels accumulate and axon potential initiation usually occurs (Mammalian Phenotype Ontology, MP_0010733))
FUZ, LHX5, OTX2 (absent choroid plexus; absence of the infoldings of blood vessels of the pia mater covered by a thin coat of ependymal cells that form tufted projections into the third, fourth, and lateral ventricles of the brain (Mammalian Phenotype Ontology, MP_0008934))
GRXCR1 (thin vestibular hair cell stereocilia; reduced thickness of the nonmotile, actin-filled specialized microvilli (stereocilia) which are normally arrayed on vestibular hair cells in a staircase-like pattern (Mammalian Phenotype Ontology, MP_0004519))
AXIN1, LPAR3 (impaired spacing of implantation sites; in organisms which give birth to multiple offspring in one litter, blastocysts fail to implant at intervals conducive to the formation of a normal enveloping membrane or decidua for each conceptus from the epithelial tissue of the endometrium lining of the uterus (Mammalian Phenotype Ontology, MP_0009352))
BICC1, CFTR, NR1H4, SIK3, VTI1B (enlarged gallbladder; increased size of the gall bladder, the organ that serves as a storage reservoir for bile (Mammalian Phenotype Ontology, MP_0009342))
ATP7B (increased circulating copper level; greater than normal concentration of copper in the blood (Mammalian Phenotype Ontology, MP_0006350))
MYOZ1, RXFP2, SLC40A1 (increased circulating lipase level; elevated blood level of lipase in the blood, in particular the serum (Mammalian Phenotype Ontology, MP_0011886))
CACNA1S, DNMT3B, FGFR3, NELL1, NPR2, TWIST1 (enlarged interparietal bone; increased size of the bone of the cranium that lies above and anterior to the occipital bone in some mammals (Mammalian Phenotype Ontology, MP_0004386))
CDKN1C (uterus atresia; congenital absence of the normal opening or lumen of the uterus (Mammalian Phenotype Ontology, MP_0003568))
HOXB4, TFAP2A (absent pericardium; absence of the fibroserous membrane covering the heart and beginning of the great vessels (Mammalian Phenotype Ontology, MP_0003388))
EFEMP2, FBN1, KLF15, TGFBR1, TGFBR2 (thoracic aorta aneurysm; a protruding sac formed by the dilation of the wall of the part of the aorta that extends from the origin at the heart to the diaphragm, resulting from a weakening of the vessel wall (Mammalian Phenotype Ontology, MP_0010658))
KCNMA1, OLR1, RXRG, SCN4A (increased muscle relaxation; greater than the normal ability of the muscle to lengthen following contractions or increase in the ability of the muscle to lengthen following contractions (Mammalian Phenotype Ontology, MP_0004037))
ENO4, SEPTIN4 (absent sperm annulus; absence of the ring-like, filamentous structure located at the midpiece-principal piece junction of the sperm flagellum, usually associated with a bent tail morphology (Mammalian Phenotype Ontology, MP_0009835))
PSTPIP2 (enlarged hind paws; larger than average size of the rear feet (Mammalian Phenotype Ontology, MP_0000573))
IDUA, MPV17, THRB (spiral ligament degeneration; degeneration or loss of the thickened periosteal lining of the bony cochlea that forms the outer wall of the cochlear duct to which the basal lamina attaches (Mammalian Phenotype Ontology, MP_0004864))

Collection: MPO Gene-Phenotype Associations
